Organism: Danio rerio
Source: Gene Ontology annotations
Aspect: cellular component
Evidence codes: IBA biological aspect of ancestor; IEA electronic annotation; ISS sequence or structural similarity

Genes annotated directly (2):
- vps51 (VPS51 subunit of GARP complex): part of, ISS; IBA
- vps50: part of, IEA

GO term: EARP complex
A quatrefoil tethering complex required for endocytic recycling.
Identifier: GO:1990745
Parent terms: is a protein-containing complex; part of recycling endosome
